Carbonic anhydrase I (CA-I)
Therapeutic Target Database, successful target

Gene: CA1
Synonyms: Carbonic anhydrase B; Carbonic anhydrase 1; Carbonate dehydratase I; CAB
Class: Alpha-carbonic anhydrase
EC number: EC 4.2.1.1
Function: Can hydrates cyanamide to urea. Reversible hydration of carbon dioxide.

Drugs by highest clinical status
Approved: Methazolamide (modulator); Acetazolamide (modulator); Ethoxzolamide (modulator); Dichlorphenamide (modulator); Salicyclic acid (inhibitor)
Phase 3: CG-100649 (inhibitor); PARABEN (inhibitor); Curcumin (inhibitor)
Phase 2/3: PHENOL (inhibitor)
Phase 2: Coumate (inhibitor)
Phase 1: SULFAMIDE (inhibitor)
Patented: FERULIC ACID (inhibitor)
Investigative: SULFATE (inhibitor); CYANATE (inhibitor); L-693612 (modulator); BENZENESULFONAMIDE (inhibitor); [Au(CN)2]- (inhibitor); 5-oxo-1-tosyl-2,5-dihydro-1Hpyrrol-2-yl acetate (inhibitor); Styrylboronic acid (inhibitor); Cynooxide anion (inhibitor); 4-methylstyrylboronic acid (inhibitor); NITRATE (inhibitor); ETHYL 3-[4-(AMINOSULFONYL)PHENYL]PROPANOATE (inhibitor); Phenoxyarsonous acid (inhibitor); 3-phenylprop-1-enylboronic acid (inhibitor); 5-Chlorosalicylic Acid (inhibitor); 2-Hydroxycinnamic acid (inhibitor); 5-hydroxy-1-tosyl-1H-pyrrol-2(5H)-one (inhibitor); 3-phenyl-5-sulfamoyl-1H-indole-2-carboxamide (inhibitor); IODIDE (inhibitor); 2-Acetylamino-indan-5-sulfonic acid hydrate (inhibitor); 4-Chloro-N-(5-sulfamoyl-indan-2-yl)-benzamide (inhibitor); 4,6-Dinitro salicylic acid (inhibitor); 2-(biphenyl-4-yl)vinylboronic acid (inhibitor); N-[4-(trifluoromethyl)phenyl]sulfamide (inhibitor); [Cu(CN)2]- (inhibitor); N-{2-[4-(AMINOSULFONYL)PHENYL]ETHYL}ACETAMIDE (inhibitor); 6-Amino-benzothiazole-2-sulfonic acid amide (inhibitor); 2,4-dichloro-5-sulfamoylbenzoic acid (inhibitor); 4-isothiocyanatobenzenesulfonamide (inhibitor); Carbamoyl phosphate disodium (inhibitor); N-1,3,4-thiadiazol-2-ylsulfamide (inhibitor); 2-acetamido-5-sulfonamidoindane (inhibitor); 4-(2-Pyridin-4-ylacetamido)benzenesulfonamide (inhibitor); 1-acetamido-5-sulfonamidoindane (inhibitor); 2-Mercapto-N-(4-sulfamoyl-phenyl)-benzamide (inhibitor); 4-[2-(2-Thienyl)acetamidoethyl]benzenesulfonamide (inhibitor); 3-Chloro-4-hydrazino-benzenesulfonamide (inhibitor); 3-Fluoro-4-hydrazino-benzenesulfonamide (inhibitor); N-hydroxysulfonamides (inhibitor); Sulfamic acid 4-sulfamoyloxy-butyl ester (inhibitor); 2-(4-chlorobenzyloxyamino)-N-hydroxyacetamide (inhibitor); Sulfamic acid 7-sulfamoyloxy-heptyl ester (inhibitor); 4-butylphenylboronic acid (inhibitor); Aminobenzolamide derivative (inhibitor); 2-(4-chlorobenzyloxyamino)-N-hydroxyhexanamide (inhibitor); Phenethylboronic acid (inhibitor); 4-(2-Phenylacetamidomethyl)benzenesulfonamide (inhibitor); Sulfamic acid 16-sulfamoyloxy-hexadecyl ester (inhibitor); Sulfamic acid 3-sulfamoyloxy-phenyl ester (inhibitor); 2-valproylamido-5-sulfonamidoindane (inhibitor); 2-nonylamido-5-sulfonamidoindane (inhibitor); N-(4-sulfamoylphenylethyl)-4-sulfamoylbenzamide (inhibitor); Sulfamic acid 12-sulfamoyloxy-dodecyl ester (inhibitor); 2-ethylamido-5-sulfonamidoindane (inhibitor); 3-(4-sulfamoylphenyl)propanoic acid (inhibitor); Azide (inhibitor); 4-(2-Phenylacetamidoethyl)benzenesulfonamide (inhibitor); 4-(2-Phenylacetamido)-3-chlorobenzenesulfonamide (inhibitor); NSC-654077 (inhibitor); Beta-naphthylboronic acid (inhibitor); 2-Morpholin-4-yl-N-(4-sulfamoyl-phenyl)-acetamide (inhibitor)
Investigative: 4-phenoxyphenylboronic acid (inhibitor); Sodium trithiocarbonate (inhibitor); 3-mercapto-N-(4-sulfamoyl-phenyl)-propionamide (inhibitor); 2-(4-chlorobenzyloxyamino)-N-hydroxypropanamide (inhibitor); 1-cyclohexylamido-5-sulfonamidoindane (inhibitor); 2-cyclohexylamido-5-sulfonamidoindane (inhibitor); Thioureido sulfonamide (inhibitor); N-(5-Mercapto-[1,3,4]thiadiazol-2-yl)-acetamide (inhibitor); 2-pentafluorophenylamido-5-sulfonamidoindane (inhibitor); 1-valproylamido-5-sulfonamidoindane (inhibitor); PHENYLSULFAMATE (inhibitor); 4-ethynyl benzene sulfonamide (inhibitor); 4-(2-Pyridin-2-ylacetamido)benzenesulfonamide (inhibitor); 4-(2-Phenylacetamido)benzenesulfonamide (inhibitor); 1-pentafluorophenylamido-5-sulfonamidoindane (inhibitor); 2-propylamido-5-sulfonamidoindane (inhibitor); 4-(2-Phenylacetamido)-3-fluorobenzenesulfonamide (inhibitor); 4-Hydrazinocarbonyl-benzenesulfonamide (inhibitor); 2-butylamido-5-sulfonamidoindane (inhibitor); 4-nitrophenyl phosphate (inhibitor); HYDROSULFIDE (inhibitor); 4-[2-(2-Thienyl)acetamido]benzenesulfonamide (inhibitor); Sulfamic acid 6-sulfamoyloxy-hexyl ester (inhibitor); 5-Amino-[1,3,4]thiadiazole-2-thiol (inhibitor); 4-fluoro-N-(4-sulfamoylbenzyl)benzenesulfonamide (inhibitor); Benzothiazole-2-sulfonic acid amide (inhibitor); 4-bromophenylboronic acid (inhibitor); 4-(2-Phenylacetamido)-3-bromobenzenesulfonamide (inhibitor); 4-Methoxy-3-pyridinesulfonamide (inhibitor); 4-Methanesulfonylamino-benzenesulfonamide (inhibitor); 3-bromophenyl-difluoromethanesulfonamide (inhibitor); 4-(N-Oxide-2-pyridylthio)pyridine-3-sulfonamide (inhibitor); (2-bromophenyl)difluoromethanesulfonamide (inhibitor); N-[5-(methylthio)-1,3,4-thiadiazol-2-yl]sulfamide (inhibitor); 1-Benzyl-1,4-dihydro-4-oxo-3-pyridinesulfonamide (inhibitor); 4-(4-Cyanophenoxy)-3-pyridinesulfonamide (inhibitor); 1,4-Dihydro-1-methyl-4-oxo-3-pyridinesulfonamide (inhibitor); 4-methylphenyl-difluoromethanesulfonamide (inhibitor); N-(5-phenyl-1,3,4-thiadiazol-2-yl)sulfamide (inhibitor); 3-(3-Phenyl-ureido)-benzenesulfonamide (inhibitor); PHENYLMETHANESULFONAMIDE (inhibitor); 4-(4-Fluorophenoxy)-3-pyridinesulfonamide (inhibitor); N-hydroxysulfamide (inhibitor); 4-[2-(3-Phenyl-ureido)-ethyl]-benzenesulfonamide (inhibitor); Biphenyl-4-ylboronic acid (inhibitor); 4-methoxyphenylboronic acid (inhibitor); N-[5-(ethylthio)-1,3,4-thiadiazol-2-yl]sulfamide (inhibitor); 4-nitrophenyl-difluoromethanesulfonamide (inhibitor); (4-bromophenyl)difluoromethanesulfonamide (inhibitor); N-(4-Sulfamoyl-phenyl)-butyramide (inhibitor); N-(4-Sulfamoyl-phenyl)-benzamide (inhibitor); N-(4-cyanophenyl)sulfamide (inhibitor); N-(4-Sulfamoyl-phenyl)-propionamide (inhibitor); N-(pentafluorophenyl)sulfamide (inhibitor); Pentanoic acid (4-sulfamoyl-phenyl)-amide (inhibitor); 2,2,2-Trifluoro-N-(4-sulfamoyl-phenyl)-acetamide (inhibitor); N-(5-ethyl-1,3,4-thiadiazol-2-yl)sulfamide (inhibitor); Trecadrine (inhibitor); N-(5-tert-butyl-1,3,4-thiadiazol-2-yl)sulfamide (inhibitor); PHENYLDIFLUOROMETHANESULFONAMIDE (inhibitor)
Investigative: 4-Benzenesulfonylamino-benzenesulfonamide (inhibitor); 4-azidobenzenesulfonamide (inhibitor); Prop-2-ynyl 4-sulfamoylbenzoate (inhibitor); 4-(Cyanomethylthio)pyridine-3-sulfonamide (inhibitor); N-propynyl amidebenzenesulphonide (inhibitor); 4-(2-Propynylthio)pyridine-3-sulfonamide (inhibitor); 4,4'-thiodipyridine-3-sulfonamide (inhibitor); SULFAMATE (inhibitor); 4-Ethoxy-3-pyridinesulfonamide (inhibitor); 4-(2-Methyl-8-quinolinoxy)-3-pyridinesulfonamide (inhibitor); 4-(Quinolinoxy)-3-pyridinesulfonamide (inhibitor); 8-methoxy-2-oxo-2H-chromene-3-carboxylic acid (inhibitor); 4-Benzythiopyridine-3-sulfonamide (inhibitor); 4-(Allylamino)-3-pyridinesulfonamide (inhibitor); SACCHARIN (inhibitor); 2-Amino-indan-5-sulfonic acid (inhibitor); 4-Methylthiopyridine-3-sulfonamide (inhibitor); 2,3-dihydro-1H-indene-5-sulfonamide (inhibitor); 4-(Methylhydrazino)-3-pyridinesulfonamide (inhibitor); 4-(5-Methyl-2-pirazolino)-3-pyridinesulfonamide (inhibitor); 7-methoxy-2-oxo-2H-chromene-4-carboxylic acid (inhibitor); 4-(2-aminopyrimidin-4-ylamino)benzenesulfonamide (inhibitor); 4-Hydrazino-3-pyridinesulfonamide (inhibitor); 4-(Carbamolymethylthio)pyridine-3-sulfonamide (inhibitor); 4-amino-N-(4-sulfamoylbenzyl)benzenesulfonamide (inhibitor); 4-amino-6-chlorobenzene-1,3-disulfonamide (inhibitor); 6-methoxy-2-oxo-2H-chromene-3-carboxylic acid (inhibitor); PARAOXON (inhibitor); 2-oxo-2H-thiochromene-3-carboxylic acid (inhibitor); Phenyl Boronic acid (inhibitor); 2-oxo-2H-chromene-3-carboxylic acid (inhibitor); 4-(2-AMINOETHYL)BENZENESULFONAMIDE (inhibitor); 4-(hydroxymethyl)benzenesulfonamide (inhibitor); Hexane-1,6-diamine (inhibitor); Carzenide (inhibitor); 6-methyl-2-oxo-2H-chromene-3-carboxylic acid (inhibitor); 6-Hydroxy-benzothiazole-2-sulfonic acid amide (inhibitor); HERNIARIN (inhibitor); Decane-1,10-diyl disulfamate (inhibitor); 4-Amino-3-iodo-benzenesulfonamide (inhibitor); Pentane-1,5-diamine (inhibitor); COUMARIN (inhibitor); 4-Amino-3-fluoro-benzenesulfonamide (inhibitor); Octyl sulfamate (inhibitor); Decyl sulfamate (inhibitor); P-Coumaric Acid (inhibitor); Octane-1,8-diyl disulfamate (inhibitor); BENZOLAMIDE (inhibitor); 2,4-Disulfamyltrifluoromethylaniline (inhibitor); 6-(aminomethyl)-2H-chromen-2-one (inhibitor); 4-Hydrazino-benzenesulfonamide (inhibitor); 4-Amino-3-bromo-benzenesulfonamide (inhibitor); Syringic Acid (inhibitor); CL-5343 (inhibitor); 4-Amino-3-chloro-benzenesulfonamide (inhibitor); CATECHIN (inhibitor); GALLICACID (inhibitor); ELLAGIC ACID (inhibitor)
